Set: GOBP_MAINTENANCE_OF_POSTSYNAPTIC_DENSITY_STRUCTURE
Species: Homo sapiens
Database: MSigDB 2026.2.Hs, GO biological process
Description: maintenance of postsynaptic density structure
Exact source: GO:0099562

Members (10):
- ARF6 (ARF GTPase 6)
- DLG3 (discs large MAGUK scaffold protein 3)
- DLG4 (discs large MAGUK scaffold protein 4)
- DLG2 (discs large MAGUK scaffold protein 2)
- TANC2 (tetratricopeptide repeat, ankyrin repeat and coiled-coil containing 2)
- DLG1 (discs large MAGUK scaffold protein 1)
- PPFIA2 (PPFI scaffold protein A2)
- CSMD2 (CUB and Sushi multiple domains 2)
- PRICKLE1 (prickle planar cell polarity protein 1)
- SHANK1 (SH3 and multiple ankyrin repeat domains 1)
